Experiment (factor, PMID, method, cell type, species): STAT3 18555785 CHIPSEQ MESC MOUSE
Species: Mus musculus (genes given as human orthologs)
Database: ChEA3, literature ChIP-seq library
Content: genes bound by the factor in one published ChIP-seq study

Putative targets (1628):
A2M, A4GALT, AAMP, ABCC5, ABCG4, ABI1, ABL1, ABLIM1, ABLIM2, ABTB1, ABTB3, ACADM, ACBD3, ACP3, ACTL6B, ACTRT2, ACVR1, ACVRL1, ACY1, ADAM11, ADAM7, ADAM9, ADAMDEC1, ADAMTS16, ADAMTSL1,
ADAMTSL5, ADCK2, ADCY1, ADCY7, ADGRA3, ADGRF3, ADGRL1, ADGRL2, ADGRV1, ADH1A, AEBP2, AFG3L2, AFMID, AGAP3, AGO4, AGPAT3, AGPAT4, AGR3, AGTR1, AHDC1, AIF1, AJAP1, AJUBA, AKAP1, AKAP13,
AKAP6, AKT2, ALDH1B1, ALG14, ALKBH5, ALS2CL, ALX4, AMN1, AMPD3, AMZ2, ANGEL1, ANGPTL1, ANKMY2, ANKRD11, ANKRD12, ANKRD33, ANKRD55, ANLN, ANP32E, ANXA10, ANXA3, APCDD1, APOBEC4, AQP9, ARAP2,
ARAP3, ARFIP1, ARHGAP15, ARHGAP27, ARHGAP29, ARHGAP32, ARHGAP45, ARHGAP6, ARHGEF10L, ARHGEF12, ARHGEF2, ARHGEF28, ARID1A, ARID4A, ARID5B, ARK2C, ARL13B, ARL4A, ARL5A, ARL5C, ARL6IP5, ARMC1, ARMC10, ARSA, ASNS,
ASS1, ATF6, ATF7IP, ATG2A, ATG2B, ATIC, ATP10A, ATP13A2, ATP1A1, ATP1B1, ATP1B2, ATP23, ATP2A1, ATP2A3, ATP5MC1, ATP6V0E1, ATP8A2, ATP8B4, ATXN3, AUTS2, AVPI1, B3GLCT, B3GNT7, B4GALNT3, B4GALT6,
BAD, BANK1, BARX1, BBS9, BCAS1, BCAT1, BCCIP, BCDIN3D, BCHE, BCKDHB, BCL2L11, BCL2L14, BCL7A, BEGAIN, BEND4, BFAR, BICD2, BICDL1, BIRC5, BLNK, BLOC1S5, BLVRA, BMF, BMP2K, BNIP2,
BPHL, BRD1, BRD7, BRINP2, BRINP3, BTBD9, BTF3L4, C1D, C1QTNF1, C2CD3, C2CD4B, CABP1, CABP7, CACNA1A, CALCOCO1, CALHM2, CAMK1D, CAMK1G, CAMSAP2, CAMTA1, CAND2, CARD10, CARTPT, CASP12, CASP3,
CASP9, CASS4, CAST, CASTOR2, CBFA2T3, CBLN1, CBLN4, CBR3, CBR4, CBX5, CBY2, CCDC138, CCDC144BP, CCDC150, CCDC22, CCDC6, CCDC60, CCDC68, CCDC88A, CCIN, CCL17, CCN2, CCN6, CCNDBP1, CCNK,
CCNL1, CCSER1, CD14, CD2AP, CD83, CD86, CD8A, CD9, CD93, CDC34, CDC42BPG, CDC6, CDC73, CDH18, CDH2, CDH3, CDH8, CDK12, CDK15, CDK18, CDK19, CDK6, CDKAL1, CDKL4, CDKN1A,
CDYL, CECR2, CELF2, CELF4, CEMIP2, CENPV, CEP250, CEP78, CERS6, CFAP263, CGA, CGGBP1, CHAF1B, CHAT, CHD2, CHIT1, CHKA, CHN2, CHORDC1, CHRDL2, CHRM4, CHRNB1, CHRNB4, CHST2, CHST7,
CHSY1, CILK1, CIT, CITED2, CKAP4, CLCNKB, CLEC12B, CLEC14A, CLEC2L, CLIC4, CLP1, CLRN1, CMAS, CNEP1R1, CNN2, CNNM1, CNNM4, CNOT4, CNOT6, CNPY1, CNR1, CNTN3, CNTN6, CNTNAP2, COBL,
COL13A1, COL14A1, COL22A1, COL24A1, COL4A6, COPE, COPS7A, COQ3, COQ8A, CORO1A, COX5B, COX6C, COX7A2L, COX7C, CPNE2, CPNE8, CPSF4L, CPXM2, CRABP1, CRADD, CREB3, CREB3L2, CREB3L3, CRELD2, CRIM1,
CRISPLD2, CROT, CRTAC1, CRTC1, CRYBA1, CRYBG2, CRYGS, CSAD, CSF3R, CSMD1, CSNK1A1, CSNK1E, CSNK2A1, CSNK2A2, CSRNP2, CSRP1, CST7, CSTF1, CSTF3, CTCF, CTNND1, CTNND2, CUTA, CUX2, CWC22,
CXCR1, CXCR5, CXXC5, CYB561, CYB5B, CYP4B1, CYP51A1, CYP7B1, CYRIB, CYTH4, CYTL1, DAAM1, DACH1, DAD1, DAP, DCT, DCTN6, DDC, DDHD1, DDX20, DDX24, DDX39A, DDX42, DDX56, DDX60,
DECR2, DEGS2, DENND4A, DENND5B, DENND6B, DEPDC1, DHCR24, DHRS7, DHX32, DHX35, DIO2, DIRAS2, DISP3, DLC1, DLG2, DLGAP1, DLGAP3, DLX2, DMD, DMRT1, DMRTA1, DMRTA2, DNAAF5, DNAI3, DNAJB11,
DNAJB12, DNAJC11, DNAJC19, DNMBP, DNTTIP1, DOCK4, DOK5, DOP1B, DPPA2, DPPA3, DPYS, DRAM2, DRG2, DRGX, DSC3, DSCAML1, DSG2, DST, DSTN, DUSP12, DUSP5, DUSP6, DYM, DYNC1LI1, DYNC2LI1,
DYRK1A, E2F7, EBF1, EBF3, EDA2R, EDNRB, EEA1, EFCAB10, EFEMP2, EFL1, EFNA2, EFR3B, EGF, EGLN3, EGR4, EHF, EIF1, EIF1B, EIF2B3, EIF2B5, EIF3H, EIF4ENIF1, EIF5A, ELAVL4, ELK3,
ELL3, ELMO1, ELN, ELOF1, ELOVL4, ELOVL5, EMID1, EML5, EMP1, ENAH, ENO2, EPAS1, EPB41L2, EPB41L3, EPB41L4A, EPHA2, EPHA4, EPHA7, EPSTI1, EPX, EPYC, ERCC4, ESM1, ESR2, ESRP2,
ESRRB, ESYT3, ETV5, ETV6, EXO5, EXT1, EXTL1, EYA1, EYA2, EYA3, EZH2, FA2H, FAAH, FAM110B, FAM124B, FAM174B, FAM181B, FAM43A, FAM47A, FAM50B, FAM76B, FANCL, FANK1, FAR1, FARP1,
FASN, FBL, FBRSL1, FBXL17, FBXL5, FBXO11, FBXO15, FBXO16, FBXO21, FBXO34, FCHO1, FEM1B, FERD3L, FEZ2, FGF9, FHAD1, FHDC1, FHOD3, FICD, FKBP5, FLOT2, FLRT3, FLT3, FMN1, FMNL2,
FNBP1L, FOXD2, FOXD3, FOXG1, FOXJ2, FOXK1, FOXO1, FOXO3, FOXP4, FOXR1, FPGT, FRK, FRMD8, FRY, FSHR, FUT9, FXN, FXYD4, FYB1, FZD8, G2E3, GABBR2, GABRA5, GABRD, GABRP,
GABRR1, GADD45G, GADL1, GALE, GALM, GALNS, GALNT17, GALNT9, GALNTL6, GAP43, GARIN2, GAS1, GAST, GATA2, GATA6, GATB, GBGT1, GBP4, GBX2, GCC2, GCNT2, GCOM1, GDAP1, GDF11, GDF15,
GET3, GFPT2, GGT6, GINS3, GIT1, GJA8, GLCE, GLG1, GLIS2, GLIS3, GLP1R, GLRA3, GLRX3, GLUL, GMIP, GNA14, GNAT2, GNB1, GNG13, GNL2, GNPDA1, GOLGA5, GOLGA7, GOLPH3L, GOSR2,
GOT1, GOT2, GPBAR1, GPC6, GPD1L, GPM6A, GPR101, GPR139, GPR19, GPR26, GPR3, GPRC5A, GPRC5B, GPRC5D, GRB10, GRIA3, GRIK3, GRIN2A, GRP, GSG1L, GSTA3, GSTT2, GTF3C3, GTF3C5, GXYLT1,
H2AC6, H3-3A, HAAO, HACE1, HADH, HAP1, HAS2-AS1, HAS3, HAUS1, HAUS8, HCN4, HCRTR1, HDAC4, HEG1, HELB, HELLS, HERC1, HERPUD2, HGD, HHAT, HHIP, HIBCH, HIP1R, HIPK4, HJV,
HK2, HLX, HMG20A, HNRNPA2B1, HNRNPA3, HNRNPLL, HOOK2, HORMAD1, HOXC12, HP1BP3, HPCAL1, HPGD, HPS3, HS3ST2, HS3ST3B1, HS6ST1, HSDL2, HSPA12B, HSPA1B, HSPA1L, HSPA8, HSPA9, HSPB1, HTR2A, HUS1,
HUS1B, HYI, ID2, ID4, IER2, IFI27L1, IFIT1, IFNG, IFT22, IFT81, IGBP1, IGDCC3, IGF1, IGF2BP1, IGF2BP3, IGFBP3, IGFBPL1, IGFL3, IGSF10, IGSF21, IGSF3, IL1A, IL27RA, IL33, IL7,
IMMP2L, IMPACT, INA, ING1, INPP5D, INSYN2A, INTS10, INTU, IPO5, IRX3, IRX5, IRX6, ITGA6, ITGB4, ITPRID1, ITSN2, IVNS1ABP, JADE3, JARID2, JAZF1, JRK, KAT6A, KCNH1, KCNH8, KCNJ12,
KCNK12, KCNU1, KCTD17, KDM2B, KHDRBS3, KIAA1217, KIDINS220, KIF14, KIF1B, KIF21B, KIF26A, KIF26B, KIF3A, KIF5B, KIRREL1, KLF12, KLF2, KLF3, KLF4, KLF6, KLF9, KLHL11, KLHL25, KLHL27, KLHL28,
KLHL31, KLHL6, KLHL8, KRAS, KRCC1, KRT14, KRT16, KSR1, KTN1, KY, KYNU, L1TD1, L3MBTL1, L3MBTL3, LAMC1, LAMC2, LAMP3, LAPTM4A, LAPTM4B, LARGE1, LCOR, LDB1, LDB2, LDHB, LDLR,
LECT2, LEMD2, LGALS12, LGI1, LHPP, LIFR, LIMK2, LIPG, LMAN1, LMNB1, LMO7, LMX1A, LMX1B, LPIN2, LPP, LRCH1, LRIG3, LRP12, LRP1B, LRRC30, LRRC66, LRRC8C, LRRC9, LRRN3, LSM14A,
LSM6, LTBP4, LTK, LY86, LYRM1, LYRM7, LZIC, MACROH2A1, MACROH2A2, MAD1L1, MAEL, MALAT1, MAML2, MAP3K13, MAP3K14, MAP4K3, MAPK10, MAPK13, MAPK14, MAPK9, MAPKAPK3, MAPT, MARK1, MAST4, MATN4,
MBL2, MBNL2, MBNL3, MCF2L, MCTP1, MDM4, MED14, MED18, MED23, MED4, MED8, MEGF11, MEIS1, MEIS2, METAP1, METTL21A, METTL4, MFAP5, MFF, MGAT4C, MGST2, MICALL2, MIR145, MIR149, MIR155,
MIR15A, MIR183, MIR190A, MIR204, MIR205, MIR218-2, MIR23B, MIR30B, MIR500A, MIR802, MITF, MKRN1, MLLT3, MMD2, MMP20, MMP21, MMP28, MMS19, MOB3A, MPHOSPH9, MPL, MPV17L, MR1, MREG, MRPL45,
MRPL58, MRPS12, MRPS28, MRPS33, MSI2, MSL3B, MTA2, MTA3, MTDH, MTMR12, MTPN, MTR, MTREX, MTTP, MUC20, MYADM, MYB, MYC, MYCN, MYH9, MYL10, MYL2, MYL6, MYLK3, MYO10,
MYO16, MYO3B, MYO5C, MYO9B, MYOF, NAA20, NAA30, NACC2, NAGPA, NAMPT, NAPEPLD, NAPRT, NARS2, NAT1, NBEAL1, NBR1, NCAM2, NCK2, NCLN, NCOA3, NDFIP1, NDST1, NDUFA10, NDUFA8, NDUFAF1,
NDUFAF4, NDUFS1, NDUFS4, NDUFV2, NEAT1, NEBL, NECTIN1, NEFL, NEK2, NEUROD4, NEUROG1, NF2, NFAT5, NFIB, NFKB1, NFKBIZ, NFU1, NFXL1, NFYB, NGF, NGFR, NHLH2, NID2, NINJ2, NIPAL4,
NIPSNAP1, NIPSNAP3B, NKX2-5, NKX6-1, NKX6-3, NLGN1, NME2, NMI, NMNAT2, NMUR1, NMUR2, NNT, NOS1, NOTCH1, NPEPPS, NPL, NPPC, NQO1, NR1D2, NR1H5P, NR1I4, NR5A2, NRF1, NRG1, NRP2,
NT5M, NTM, NTRK3, NUBPL, NUDC, NUDCD3, NUDT12, NUDT21, NUDT3, NUDT4, NUFIP2, NUP153, NUP42, NWD1, NXN, NXPE2, NXPH1, OAT, ODAD4, ODC1, OFCC1, OIT3, OLFM1, OLFM4, OLFML3,
OLIG1, OLIG2, OPLAH, OPN5, OPRD1, ORAI1, ORC4, ORC6, ORM1, OSM, OSR1, OSTF1, OTUD3, OTUD7A, OXR1, OXSM, OXSR1, P2RX4, P4HA3, PABPC1, PABPC4L, PADI3, PAICS, PAK2, PALM2AKAP2,
PALMD, PALS2, PAN3, PAPPA, PAQR8, PARD3B, PARP6, PARP8, PATJ, PATZ1, PAWR, PAX2, PAX5, PAX7, PBX1, PBXIP1, PCBP1, PCDH1, PCDH15, PCDH18, PCDH9, PCDHGA9, PCDHGC5, PCMTD1, PCSK1,
PCYT1A, PDCD6IP, PDE4D, PDE9A, PDGFB, PDGFC, PDK4, PDLIM7, PDS5A, PDYN, PDZD9, PDZRN3, PDZRN4, PEBP1, PEDS1, PEX19, PEX5L, PFKL, PFKP, PGAP2, PGF, PGS1, PHC1, PHC3, PHF21A,
PHKB, PHTF2, PHYHIPL, PIEZO1, PIGL, PIK3C3, PIK3R1, PIK3R5, PIM1, PIM3, PIP4K2C, PIPOX, PITPNC1, PKD1, PKD1L2, PKHD1, PKN2, PKNOX2, PKP4, PLCL2, PLCXD1, PLD1, PLEC, PLEKHF2, PLEKHG1,
PLEKHG6, PLEKHO2, PLPP1, PLPP3, PLRG1, PLSCR1, PLXNA1, PML, PMVK, PNKD, PNMA5, PNPT1, POLI, POLR2F, PON1, POP4, POP5, POPDC2, POR, POU3F1, POU4F1, POU4F2, POU5F1, PPARD, PPM1H,
PPM1L, PPP1R12C, PPP1R1A, PPP1R9A, PPP2R2C, PPP4R3A, PPRC1, PRAME, PRDM1, PRDM14, PRDM16, PRDM8, PRDM9, PRELID2, PRIM1, PRKAA2, PRKAR1B, PRKCE, PRMT8, PROK2, PRR5, PRRC2B, PRSS23, PSAPL1, PSEN1,
PSMD12, PSMD2, PSMD7, PTGR2, PTPA, PTPN11, PTPN13, PTPN3, PTPRE, PTPRH, PTPRS, PTPRT, PURA, PVT1, PWWP2A, PYGM, PYM1, QRICH1, QTGAL, RAB14, RAB27A, RAB3C, RAB3GAP2, RAB3IL1, RAB6B,
RABGAP1L, RAF1, RAI1, RAI14, RALGAPB, RAN, RANBP2, RAP2A, RAPGEF1, RAPGEF4, RASGRP4, RASSF3, RBBP6, RBBP8, RBFOX2, RBM14, RBM17, RBM18, RBM19, RBM34, RBM47, RBMS3, RBP7, RBPJ, RBX1,
RCC2, REEP3, REL, RELN, RETREG1, RFLNA, RFNG, RGL1, RGMA, RHBDD2, RHBG, RHOG, RHOQ, RIC8B, RIMS3, RIPK2, RIPOR3, RIT1, RMDN1, RND3, RNF135, RNF157, RNF220, RNF34, RNF38,
RNLS, ROBO1, RPAIN, RPAP3, RPGRIP1L, RPH3AL, RPL11, RPL14, RPL38, RPN2, RPRD1A, RPS13, RPS15A, RPS16, RPS24, RPS26, RPS29, RPS6KA1, RPTOR, RREB1, RRP12, RRP8, RRS1, RSPH1, RTEL1,
RTKN2, RTL9, RTN4, RTN4IP1, RUSC2, RXFP2, RYBP, RYK, S100A16, S1PR2, SACK1H, SALL1, SAMD4A, SAP30L, SARAF, SCAMP5, SCARB1, SCN3B, SCN5A, SCN8A, SCRT2, SCUBE3, SDC3, SDC4, SDHC,
SEC23A, SEC23IP, SEC61A1, SEC61G, SEC63, SEL1L3, SEMA3D, SEMA7A, SENP2, SERAC1, SERINC2, SERINC3, SERPINA11, SERPINE1, SERTAD3, SESN3, SF3B1, SF3B5, SFMBT2, SFXN1, SFXN5, SGCD, SGK1, SGMS1, SGPP1,
SGSH, SGSM2, SH3BP1, SH3PXD2A, SH3TC1, SHB, SHCBP1, SHROOM3, SIK3, SIN3B, SINHCAF, SIPA1L3, SIRT7, SKA1, SKAP2, SLC10A2, SLC10A6, SLC14A2, SLC15A4, SLC16A7, SLC1A4, SLC1A7, SLC20A2, SLC22A23, SLC25A12,
SLC25A13, SLC25A16, SLC25A26, SLC25A36, SLC26A8, SLC26A9, SLC2A2, SLC2A3, SLC35B4, SLC35F4, SLC35G2, SLC38A12, SLC38A3, SLC38A6, SLC38A9, SLC39A10, SLC39A8, SLC44A5, SLC45A2, SLC45A4, SLC4A3, SLC52A1, SLC6A6, SLC6A7, SLC75A1,
SLC7A1, SLC8A1, SLC9A3, SLC9A4, SLC9A9, SLCO2A1, SLCO3A1, SLF1, SLF2, SLITRK5, SLITRK6, SLK, SLX4, SMAD2, SMAD6, SMAD7, SMAP1, SMARCAD1, SMARCD3, SMG7, SMYD1, SMYD3, SNAPC1, SNORA21, SNRPC,
SNTB2, SNTG2, SNX10, SNX11, SNX16, SOCS2, SOCS3, SOCS7, SOHLH2, SORCS3, SOX1, SOX2, SOX4, SP7, SPAG4, SPECC1L, SPEG, SPESP1, SPIC, SPOPL, SPRED2, SPRY4, SPRYD4, SRP68, SRP9,
SRPK1, SRRM2, SRRM4, SRSF3, SRSF6, SSBP2, SST, SSX2IP, ST3GAL3, ST3GAL4, ST6GAL1, ST6GAL2, STARD3NL, STAT1, STAT3, STAT4, STK11, STK17B, STK38, STK39, STMN1, STMN4, STX11, STX16, STX2,
STYXL1, STYXL2, SULF2, SUPT3H, SUSD2, SV2C, SYNDIG1, SYNPO, SYT13, SYT6, SYT9, TAC4, TAF11, TAMALIN, TAOK3, TARBP2, TBC1D1, TBC1D13, TBC1D15, TBCA, TBCC, TBCEL, TBL1XR1, TBX20, TBX3,
TCF4, TCF7L2, TCL1A, TCP11, TCTN1, TEAD4, TECPR2, TECRL, TENM1, TENM2, TENM4, TERF1, TERF2IP, TET1, TET2, TFAM, TFF3, TFG, TGFB3, THAP1, THRA, THRB, THSD7A, TIAM1, TICAM2,
TIMCC, TIMM10B, TIMP3, TIPE3, TKFC, TLCD5, TLE3, TLX1, TMCO5A, TMED1, TMEFF1, TMEM106A, TMEM108, TMEM114, TMEM115, TMEM131, TMEM135, TMEM144, TMEM201, TMEM209, TMEM215, TMEM38B, TMEM40, TMEM98, TMPO,
TMPRSS11F, TMPRSS12, TMPRSS13, TMPRSS3, TMX1, TNFAIP6, TNFAIP8, TNFRSF17, TNFSF8, TNIP2, TNS1, TNS3, TOMM20L, TOX, TOX3, TPD52, TPO, TPPP3, TPR, TPTE, TRAF3IP2, TRAK1, TRAPPC5, TRDN, TREML1,
TRERF1, TRH, TRIM2, TRIM24, TRIM33, TRIM56, TRIM60, TRIM62, TRIM71, TRIM8, TRIP11, TRIP12, TRPS1, TRPV2, TSGA10, TSHZ1, TSHZ3, TSLIG1, TSPYL3, TTC21A, TTC39B, TTC8, TTC9, TTLL6, TTLL8,
TUBA1A, TUBA1C, TWF1, TXN2, TXNDC8, TYRP1, UBA7, UBALD2, UBC, UBE2D2, UBE2G1, UBE2H, UBE2L6, UBE2O, UBE2U, UBE3A, UBE3B, UBFD1, UBL3, UBR2, UBR5, UCHL1, UCK2, UFM1, UGGT2,
UHRF1, UMODL1, UMPS, UPP1, URB2, USP27X, USP38, USP7, USP9X, UTP15, UTRN, UXS1, VAMP1, VAPB, VDAC3, VEGFC, VPS28, VPS8, VRK3, VTN, VWC2, VWF, WAC, WASF1, WASF2,
WASF3, WDR1, WDR12, WDR18, WDR27, WDR41, WFDC3, WIPI2, WNT4, WNT5A, WNT5B, WWC1, WWP2, XBP1, XKR7, XKR8, XPO1, XPO6, XRRA1, XTBD1, YAP1, YES1, YIF1B, YJU2B, YKT6,
YLPM1, YTHDF1, YY1, ZAN, ZBTB10, ZBTB24, ZBTB38, ZC3H11A, ZC3H12A, ZDHHC6, ZFAND1, ZFAND2A, ZFAND3, ZFHX3, ZFP36L1, ZFP90, ZFPM1, ZFR, ZFR2, ZHX2, ZKSCAN2, ZMAT4, ZMIZ1, ZMIZ2, ZMYND8,
ZNF638, ZSCAN20, ZWINT
